Gene list: GOBP_MITOTIC_CYTOKINETIC_PROCESS
Species: Mus musculus
Database: MSigDB 2026.2.Mm, GO biological process
Description: mitotic cytokinetic process
Exact source: GO:1902410

Members (37):
- Chmp5 (charged multivesicular body protein 5)
- Arf6 (ARF GTPase 6)
- Aurkb (aurora kinase B)
- Mitd1 (MIT, microtubule interacting and transport, domain containing 1)
- Chmp2a (charged multivesicular body protein 2A)
- Ect2 (epithelial cell transforming 2)
- Arf1 (ARF GTPase 1)
- Klhdc8b (kelch domain containing 8B)
- Iqgap1 (IQ motif containing GTPase activating protein 1)
- Mtmr4 (myotubularin related protein 4)
- Mtmr3 (myotubularin related protein 3)
- Vps4a (vacuolar protein sorting 4A)
- Rhoa (ras homolog family member A)
- Chmp7 (charged multivesicular body protein 7)
- Kif20a (kinesin family member 20A)
- Cep55 (centrosomal protein 55)
- Iqgap2 (IQ motif containing GTPase activating protein 2)
- Iqgap3 (IQ motif containing GTPase activating protein 3)
- Zfyve19 (zinc finger, FYVE domain containing 19)
- Plk1 (polo like kinase 1)
- Stx2 (syntaxin 2)
- Chmp1b (charged multivesicular body protein 1B)
- Rab11fip3 (RAB11 family interacting protein 3 (class II))
- Nup62 (nucleoporin 62)
- Chmp1a (charged multivesicular body protein 1A)
- Chmp4c (charged multivesicular body protein 4C)
- Pdcd6ip (programmed cell death 6 interacting protein)
- Spart (spartin)
- Cntrob (centrobin, centrosomal BRCA2 interacting protein)
- Chmp3 (charged multivesicular body protein 3)
- Exoc7 (exocyst complex component 7)
- Chmp2b (charged multivesicular body protein 2B)
- Rab11a (RAB11A, member RAS oncogene family)
- Vps4b (vacuolar protein sorting 4B)
- Kif20b (kinesin family member 20B)
- Chmp6 (charged multivesicular body protein 6)
- Ist1 (IST1 factor associated with ESCRT-III)
